Pcdh1
Mus musculus, miEAA, NPInter mature

microRNAs (8):
- mmu-miR-874-3p
- mmu-miR-351-5p
- mmu-miR-6394
- mmu-miR-129-2-3p
- mmu-miR-125b-2-3p
- mmu-miR-125a-3p
- mmu-miR-6367
- mmu-miR-129-1-3p
